# YHP1 (Yhp1p)

Organism: Saccharomyces cerevisiae
Source: TFLink, small- and large-scale evidence

Targets (844):
AAD16, ABD1, ABP140, ABZ2, ACB1, ACH1, ACM1, ADH4, ADR1, ADY2, AFI1, AGA1, AGA2, AGP2, AGP3, AIM10, AIM17, AIM19, AIM20, AIM26, AIM33, AIM34, AIM44, AIM45, ALD3,
ALD5, ALF1, ALT1, AMN1, APC2, APE1, APL3, AQR1, AQY2, ARE2, ARG1, ARI1, ARN1, ARO10, ARO3, ARO4, ARV1, ASF1, ASH1, ASK10, ASP3-3, ASP3-4, ASR1, ATG1, ATG10,
ATG11, ATG22, ATG31, ATG32, ATG33, ATG34, ATG39, ATG5, ATP1, ATP12, ATP15, ATP19, ATR1, ATX1, AUA1, AVT7, AXL1, BAP3, BAR1, BAT2, BDH1, BEM1, BFA1, BGL2, BLM10,
BLS1, BNA1, BNA4, BNA6, BNR1, BNS1, BOL2, BOP2, BOP3, BPL1, BRE4, BRE5, BRN1, BRR1, BTN2, BUD17, BUD19, BUD22, BUD7, BUR6, BXI1, CAB4, CAF120, CAR1, CAT2,
CBK1, CBT1, CDA1, CDC13, CDC20, CDC24, CDC36, CDC5, CDC6, CGR1, CHA1, CHS1, CHS3, CHS5, CIK1, CIN5, CIT1, CIT2, CKS1, CLB1, CLB6, CLN1, CLN2, CLN3, CMC2,
CMR1, CNL1, COA4, COQ1, COS10, COS111, COX10, COX17, COX18, COX5B, COX7, COY1, CPR1, CPR8, CRD1, CRG1, CRR1, CSM4, CSN9, CTA1, CTM1, CTT1, CWC22, CWP1, CYC1,
CYC7, DAD1, DAD2, DAL81, DAT1, DBF2, DBP1, DCI1, DCS2, DDI2, DDR48, DHH1, DIA1, DIP5, DIT1, DLD3, DML1, DOC1, DPB4, DSE1, DSE2, DSE4, DSK2, DYN2, DYS1,
ECL1, ECM11, ECM14, ECM2, ECM22, ECM3, ECM4, ECM8, EDC2, EEB1, EFM1, EGT2, ELF1, ELO1, ELP4, EMI2, EMP46, EMP65, ENB1, ERG10, ERG24, ERG25, ERG3, ERP5, ESF1,
FAA1, FAR1, FAR10, FAR7, FCY2, FEN2, FET3, FET4, FEX1, FIG1, FIG2, FLO11, FMC1, FMP23, FMP45, FMP48, FMP52, FMS1, FRE1, FRE3, FRE5, FRE8, FSH1, FTR1, FUN26,
FUS1, FUS3, FYV4, FYV5, FZF1, GAD1, GAL1, GAL7, GAS3, GAT2, GCN20, GCV1, GDE1, GDH1, GDH2, GEP3, GGA1, GIC2, GIN4, GIP1, GIP2, GLC3, GLK1, GLN1, GLN3,
GNA1, GOR1, GPA1, GPG1, GPH1, GPI18, GPM2, GPN3, GPP2, GPX1, GRE2, GRH1, GRX5, GRX8, GSY1, GUD1, GUP2, GUT2, GYP6, HAP1, HAP4, HCH1, HEM13, HHF1, HHT1,
HIF1, HIR1, HKR1, HMLALPHA2, HMO1, HMRA1, HMRA2, HMS1, HO, HOF1, HOS2, HPF1, HPM1, HPR1, HPT1, HRK1, HRQ1, HSC82, HSH155, HSP104, HSP12, HSP150, HSP26, HSP30, HSP31,
HSP32, HSP33, HSP42, HSP82, HST2, HST4, HTA2, HTB1, HTS1, HVG1, HXK1, HXT1, HXT13, HXT17, HXT2, HXT5, HXT7, HXT8, HYM1, IAH1, IBA57, ICT1, ICY1, IGD1, IKS1,
ILV1, ILV5, ILV6, IMA1, IME1, INM1, INM2, INO1, IPI3, IPL1, IQG1, IRC15, IRC18, ISF1, ISM1, ISY1, IZH2, IZH4, JEN1, JHD2, KAR2, KAR3, KAR4, KAR9, KIN1,
KIN3, KIN4, KNH1, KOG1, KSS1, KTR2, LAM1, LAM5, LDB17, LDS1, LDS2, LEU1, LOC1, LOT6, LSM1, LST7, LYS1, LYS2, MAE1, MAK21, MAL12, MAL32, MAM1, MAM33, MAP2,
MATALPHA2, MBA1, MCD4, MCM1, MCM2, MCM3, MCM4, MCM5, MCM6, MCM7, MCP1, MDH1, MDL2, MDM35, MDV1, MED6, MEI5, MEP3, MET22, MF(ALPHA)1, MFA1, MFA2, MGA1, MIC12, MID2,
MIG2, MIG3, MKT1, MLF3, MLH3, MMF1, MMP1, MMS4, MNN1, MNN10, MNT2, MOB1, MOB2, MOH1, MPC54, MRC1, MRF1, MRH1, MRP10, MRP2, MRP20, MRP21, MRPL1, MRPL10, MRPL15,
MRPL20, MRPL24, MRPL25, MRPL31, MRPL33, MRPL36, MRPL38, MRPL39, MRPL40, MRPL44, MRPL49, MRPS16, MRPS28, MRPS5, MSA1, MSA2, MSB2, MSB3, MSC1, MSE1, MSL1, MSN4, MSR1, MSS1, MSS11,
MSS116, MSY1, MUM3, MVB12, MYO4, NAB6, NAM2, NCA3, NCE102, NCP1, NDD1, NDE1, NDE2, NDI1, NDJ1, NEJ1, NEM1, NEO1, NET1, NGL3, NIS1, NIT1, NKP2, NMD2, NOG1,
NOP1, NOP10, NOP7, NRG1, NRM1, NRP1, NRT1, NTH1, NTH2, NUD1, NUF2, NUP2, NUP57, NUT1, NUT2, NYV1, OCA4, ODC1, OPI10, OPT1, OPT2, ORM2, OXR1, OYE2, OYE3,
PAN6, PAT1, PAU19, PAU21, PAU22, PBA1, PCL1, PCL2, PCL5, PDC1, PDC5, PDR10, PEP5, PES4, PET117, PET20, PET8, PEX18, PFK27, PGM2, PHD1, PHM7, PHO11, PHO12, PHO13,
PHO3, PHO5, PHO8, PHO84, PHO89, PIG1, PIR1, PIS1, PLB2, PLB3, PLC1, PMA2, PMS1, PMT6, POR1, POT1, PPG1, PPR1, PPT2, PRE6, PRE9, PRM1, PRM2, PRM3, PRM4,
PRM5, PRM6, PRM8, PRP5, PRS5, PRX1, PRY1, PRY3, PST1, PTC6, PTK1, PTP1, PTP2, PUF3, PUN1, PXA2, PYK2, QRI5, RAD16, RAD53, RAX2, RCK1, RCM1, RCN2, RDH54,
RDI1, RDS3, RET2, RFA1, RGA2, RGI1, RGI2, RGM1, RGP1, RIM15, RIM2, RIM21, RIM8, RKM1, RLF2, RLM1, RMD8, RME1, RNH202, RNR1, RNR2, RNR3, RNY1, ROX1, RPA34,
RPL22B, RPL29, RPL31B, RPL34B, RPL39, RPL40B, RPL7A, RPN5, RPP2A, RPP2B, RPR2, RPS0B, RPS10A, RPS10B, RPS11B, RPS15, RPS1A, RPS1B, RPS20, RPS23A, RPS28A, RPS30A, RPS30B, RPS6A, RPS6B,
RPS8B, RRB1, RRD1, RRD2, RRF1, RRI2, RRN9, RRP12, RRP14, RSM10, RSM19, RSM27, RSN1, RTC3, RTC4, RTG2, RTN2, RTR1, RTS3, RVB1, SAD1, SAL1, SAM3, SAM4, SCT1,
SCW10, SCW11, SDS24, SEC4, SEC62, SEC72, SED1, SEH1, SEM1, SEN34, SEO1, SET4, SFA1, SFC1, SFG1, SFI1, SFK1, SGA1, SHC1, SHE1, SHE9, SIP4, SIT1, SKI2, SLK19,
SLM4, SMA1, SMC1, SMC4, SMX2, SNF4, SNO1, SNO2, SNO3, SNO4, SNU66, SOF1, SOL1, SOL4, SOR2, SPC110, SPC29, SPG4, SPL2, SPO1, SPO12, SPO16, SPO19, SPP41, SPS4,
SPT6, SRD1, SRL3, SRL4, SRO9, SRT1, SSA1, SSA2, SSA3, SSA4, SSE1, SSE2, SSK2, SSK22, SSM4, SST2, SSU72, SSY1, STB3, STE12, STE14, STE18, STE2, STE4, STE5,
STE6, STF2, STI1, STP3, STP4, SUL1, SUN4, SUR1, SUR2, SUR7, SVS1, SWI1, SWI4, SWT21, SYM1, TAF2, TAF9, TAP42, TAT1, TCB2, TDA1, TEC1, TEP1, TFB4, TFS1,
THG1, TIM10, TIM18, TIM8, TIP1, TIP20, TIR3, TKL1, TMA17, TMA22, TMA7, TMC1, TOA1, TOM1, TOM5, TOM6, TOM7, TOS6, TOS8, TPK1, TPK2, TPO2, TPO4, TPS2, TRK1,
TRM2, TRR1, TRS23, TSL1, TUB4, TY1B-A, TY1B-DR6, TY1B-LR1, TY1B-PL, TYW3, UBC11, UBP11, UBX6, UGA2, UGA3, UIP3, UPC2, UPF3, USO1, UTH1, UTP13, UTP20, UTR2, VAM3, VBA2,
VEL1, VHR2, VID24, VIP1, VMA10, VMA13, VMA22, VPS1, VPS41, VPS68, VPS71, VTC1, VTC2, VTC4, VTS1, WHI2, XDJ1, YAT1, YAT2, YCT1, YDC1, YDJ1, YEF1, YEN1, YFH7,
YGP1, YHB1, YHP1, YIG1, YIM1, YKE2, YOS9, YPC1, YPI1, YPK2, YPS1, YPS3, YPS6, YPT35, YRF1-6, YRO2, ZIP2, ZPS1, ZRT1
